Fetal Gaucher disease
Homo sapiens, Orphanet rare diseases and associated genes

Fetal Gaucher disease is the perinatal lethal form of Gaucher disease (GD).

Identifier: ORPHA:85212
Parent terms: is a Gaucher disease; is a Autosomal ichthyosis syndrome with fatal disease course

Associated genes (1):
- GBA1 (glucosylceramidase beta 1): disease-causing germline mutation(s), PMID:20946052 PMID:20301446
